GO term: VCP-NSFL1C complex
Species: Canis lupus familiaris
Database: Gene Ontology annotations
Description: A protein complex between the ATPase VCP (p97) and its cofactor p47 (NSFL1C). In human, the protein complex consists of one homotrimer of NSFL1C/p47 per homohexamer of VCP/p97.
Identifier: GO:1990730
Synonyms: p97-p47 complex
Parent terms: is a protein-containing complex; part of cytoplasm
Aspect: cellular component
Evidence codes: IBA biological aspect of ancestor; IEA electronic annotation

Genes annotated directly (2):
- NSFL1C (NSFL1 cofactor): part of, IBA; IEA
- VCP (valosin containing protein): part of, IEA
